# 436 min post first-cleavage Ce

Organism: Caenorhabditis elegans
Source: WormBase development annotations

The time period encompassing the 436th minute post first cleavage at 20 Centigrade with respect to Sulston's lineage tree.

Genes expressed at this stage: WBPaper00040986 (56):
cnd-1 F21D5.9 nhr-49 pha-4 pgp-3 ceh-16 cep-1 unc-130 myrf-2 dsl-1 C25D7.10 eor-1 elt-6 ges-1 moe-3 saeg-2 nhr-25 alr-1 ceh-41 swsn-7 mab-5 nhr-171 C50F7.5 die-1 R144.3
gadr-1 ceh-21 madf-10 ceh-6 glp-1 mnm-2 nhr-68 pal-1 ttx-3 elt-1 egl-5 nhr-69 rbm-26 tbx-8 egl-27 lin-26 attf-4 zip-8 cdc-5L ceh-43 ama-1 nfyb-1 tps-2 sup-37 rad-54.L2
fkh-4 sdz-28 dhhc-10 lin-39 nhr-23 lsy-27

Identifier: WBls:0000547
Parent terms: is a occurrent; is a C. elegans life stage occurring during 1.5-fold embryo; part of 1.5-fold embryo Ce
